NANOG (Nanog homeobox)
Homo sapiens, ChEA3 tissue library, endocrine glands

Content: genes co-expressed with the factor in samples of this tissue

Co-expressed genes (300):
CNDP1, SLC7A14, RP13-93L13.2, OR7D2, RP11-339B9.1, AC111200.2, NOG, DMC1, HRG, FGF8, INHBE, MRPS17P1, CCL16, SLC3A1, IL5RA, RSKR, SNX31, PHACTR1, NOX4, ZNF688, MDS2, OLA1P3, RPSAP48, AC110926.4, HUNK,
FCRL2, DYDC1, RP11-586D19.1, RPL3P2, RP11-38O23.4, CHST9, KB-1980E6.2, SCRG1, TCEANC2, RP11-74M13.4, AC006509.7, RPL39L, FAM186A, MYO15A, ACTMAP, CTD-2521M24.4, MIR9-1HG, APOBEC3D, KLHL30, HES2, FLJ42102, RPS3AP5, BTN3A2, ZNF382, TESMIN,
AL353898.1, PHAX, GTF2IRD2, ADAM29, CABYR, CCNB3P1, ZNF619, ZNF99, ZBTB3, TNFRSF9, RSPH10B2, GRM3, GJD2, RSPH10B, CACNA1A, ST8SIA1, RP11-644F5.10, ZFP82, AC063976.7, PPM1K, POU2AF1, ARHGAP42P4, CDHR4, RP11-473P24.2, ZNF726,
SCIN, BTBD7P1, TBC1D30, MROH7-TTC4, ZNF26, NACA4P, DOCK8-AS1, TMEM236, C17orf75, UBE2D4, TBXA2R, RAD51D, RPL7P47, MEI1, KRTAP9-6, GFOD1, STMP1, ANKS1B, MTCO1P25, RP11-507M3.1, ZNF564, L1TD1, AC000367.1, ZNF225, NIFKP4,
HSP90AB2P, HEPACAM, RASGEF1B, PLEKHA3, RPGRIP1L, NCALD, PCDH11X, PLAG1, POM121L7P, FGF23, DPPA4, DNMT3A, MLANA, DTWD2, AFMID, ERCC4, SCYL3, PDGFA, DNAAF10, CEP126, KLLN, PRRG3, PRAM1, MAGEB10, ZNF302,
KAT7, PNMA2, NEUROD2, MYLK3, ZNF554, FAM76A, GNRHR2, SLC25A48, CARD8, SHROOM1, GPM6A, FOXI3, PRRT2, MTND6P22, CNR2, TMEM213, UPB1, PTCD1, AP1M1, C5AR2, RRN3P3, SEPTIN12, SNX29P2, CRLF2, APOOL,
LCMT2, RNASE10, RP11-324H7.1, C12orf60, DPP6, KCNJ14, MPLKIP, NPFFR1, GALNT6, NPM1P40, PEAK3, CTC-451P13.1, BNIP3L, GMFB, USP8, RDH5, PCDHGA10, AFG2A, ZNF100, PCDHB1, PPM1N, SLC47A2, EGFL8, ZNG1E, DIS3L,
CTD-2245F17.3, MAST1, TCF23, RP11-220D10.1, CYP3A43, CNKSR3, S1PR2, C4orf36, WNT7A, RNASEH1, CTD-2179L22.1, ZNF570, RAD52, CSMD3, CRIPT, TSLIG3C, CHST5, MOGAT3, LPAR4, RNF168, AC144530.1, ST18, TMEM78, RPL23AP15, NR6A1,
C9orf78, RP3-499B10.3, KRT42P, LRRC69, MYADML, RP1-34L19.1, C10orf67, BUB3P1, SCN11A, TNFSF13B, IGHVII-30-43, AC073055.2, HIF3A, RP11-134K1.2, AC145141.1, ZBTB8A, CARMIL1, PIGP, CENPK, PMCHL2, SLC5A10, TMEM205, LILRA5, CTC-281F24.3, MARCHF6,
UBTFL11, COMMD4, INO80C, RP11-628J14.1, RP5-1000K24.2, FOXP1, OPRD1, EFNA5, CLDN11, AP000936.1, SPIB, KLRK1, HNF4A, RP11-113I24.1, NAIF1, SLC2A4, LHFPL5, COA8, FYB2, ASB11, GEMIN6, PLD5, FRG2, HYCC2, ZNF708,
AC018738.2, TTPAL, GABPB2, TLCD2, IL10, KCNJ15, MFSD11, ZNF527, KNL1, STK31, CHST12, CTC-539A10.7, THRB, SLC60A2P1, SCAI, DBF4B, C3orf70, GPLD1, RP1-278E11.3, HNRNPA1P54, RPL10P15, HAUS3, CFAP251, FAM227A, ADAMTS4,
RP11-43P5.1, RP11-680E19.1, TEX11, ZNF101, HAP1, CSMD2, SRGAP1, RP11-484L7.1, ZFP42, B3GAT2, MMACHC, RP11-694O4.1, RPL10AP1, TMEM44, ZNF556, EML6, CYP2C19, ELP6, IMMP1L, CCDC159, ZGRF1, ZBTB8B, USP9YP3, ACKR2, GATD1
